KpdD-KpdE iModulon
Acinetobacter baumannii AB5075, iModulonDB, dataset precise139

Regulator: KpdE
Function: Two-component system regulating pottassium homeostasis
Category: Inorganic ions
Overlap with the known regulon: precision 43%, recall 100%
Method: independent component analysis of an RNA expression compendium
Expression variance explained: 0.70%

Member genes:
- ABUW_1580: hypothetical protein
- kdpA (ABUW_1581): K+-transporting ATPase, A subunit [Inorganic ion transport and metabolism]
- kdpB (ABUW_1582): K+-transporting ATPase, B subunit [Inorganic ion transport and metabolism]
- kdpC (ABUW_1583): K+-transporting ATPase, C subunit [Inorganic ion transport and metabolism]
- ABUW_2316: hypothetical protein [Amino acid transport and metabolism]
- pobA (ABUW_2487): 4-hydroxybenzoate 3-monooxygenase [Energy production and conversion]
- ABUW_3198: hypothetical protein [Function unknown]
